GO term: axon guidance receptor activity
Species: Canis lupus familiaris
Database: Gene Ontology annotations
Description: Combining with an extracellular messenger and transmitting the signal from one side of the membrane to the other to results in a change in cellular activity involved in axon guidance.
Identifier: GO:0008046
Synonyms: receptor activity involved in axon guidance
Parent terms: is a transmembrane signaling receptor activity
Aspect: molecular function
Evidence codes: IBA biological aspect of ancestor; IEA electronic annotation

Genes annotated directly (3):
- MDGA1 (MAM domain containing glycosylphosphatidylinositol anchor 1): enables, IBA; IEA
- MUSK (muscle associated receptor tyrosine kinase): enables, IBA
- PALLD (palladin, cytoskeletal associated protein): enables, IBA

Genes annotated directly: enables, IEA (9):
HMCN1, ROBO1, MDGA2, EPHB3, PTK7, EPHB2, EPHB1, EPHA7, SPEGNB
